Kinase: TNNI3K (TNNI3 interacting kinase)
Species: Homo sapiens
Database: KEA3, PhosD.All library
Content: substrates predicted by PhosD

Predicted substrates (442):
ELMO2, RPA1, TRAF6, NFKB2, MTPN, KIT, KAT2A, KAT2B, DZIP1, JAK2, ITCH, PLAGL1, CD33, CCNF, FGFR2, PSMA5, RBX1, TARS1, SH2D4A, COPE, DOCK4, SH3PXD2A, TRIM28, APPL2, SPTBN1,
ING3, STAT5A, MCM7, DNMT3A, RUVBL1, PLS3, RANBP6, SMAD3, GPS1, ZNF160, CFTR, IRS4, PPP5C, AIP, RCHY1, FLNB, P3H1, STAT5B, COPG1, ZNF626, RNF181, ARRB2, MYO1E, ASAP1, BRCA1,
EIF5A, TGM2, FLT1, PPP1R16A, TRAF2, ZAP70, PDGFRA, PTPRK, NPM1, ZNF668, SUZ12, NUP50, TJP1, AJUBA, CAB39, BSPRY, CBLB, DNM2, EPHB1, GAS7, TRIM21, KDR, PTPRG, STAC, DPF2,
BCL3, DNAJC13, ZNF10, TRAFD1, MYL6, SMURF2, POLR2H, VAV3, ZNF197, BLK, TRIM33, LRIG1, PML, MST1R, NSD2, CSF1R, BSG, USP28, TES, RNF2, ABCC1, DCUN1D1, LRRK2, NFKB1, IPO5,
PRMT3, TRAF3, AIRE, WAS, CTTNBP2, LPP, MYBPC2, CD79A, ATF2, CNOT9, STAP2, FN1, NEDD9, PPP1R13L, SH2B2, FYN, RFC4, TAF3, TCERG1, RNF139, HIVEP2, NTRK1, TYK2, MYL12A, IRF8,
TRAF4, CTNNBL1, TRIM55, SHC1, KRIT1, KIFAP3, RPS11, CRKL, ZBTB25, EPHA4, CHD3, KPNA4, RELB, LCK, RUNX2, PSMC3, RNF111, ZNF3, EHMT2, KLF4, PTPN11, BMI1, ZYX, TBP, PSMA2,
PIAS4, PSMA7, POLR2G, PLAGL2, ITK, LCP2, BARD1, APPL1, TTN, PSMC4, CASKIN1, MYLK, TGFB1I1, SYK, ASAP2, ZFYVE9, NEDD4L, STAP1, INPP5D, EPHA2, S100A11, UBASH3B, CTNND2, OTUD7A, TP63,
NCAPG, ABI1, HTT, SF3B1, RPA3, SPTA1, MAP3K11, CD19, VCP, PLCG1, SMARCAD1, IQGAP1, RPAP3, STAT3, GLI1, RANBP1, PTPRJ, WT1, HDAC6, CTCF, FGR, JADE1, CTNNB1, MATR3, SNRNP200,
PACSIN1, WASL, TP73, CSTF3, ABL2, ZNF212, CHEK2, SH3GL2, RPH3AL, PTPN6, BLNK, PPP2R1A, NTPCR, INPPL1, HLCS, NEBL, BCR, PIK3R1, ICAM1, CTCFL, TEK, VCAM1, LIMK1, GRAP2, USP49,
SORBS2, SLA2, KPNA2, VAV1, CRTAP, RNF141, GRB7, BAG3, NUFIP1, CAPN1, ACTN2, LYN, SPTAN1, DNM1, COPS2, FGD1, IGF1R, CD4, RELA, PSMA4, EIF5A2, HCK, SRC, TRIP10, CPSF4,
DAAM1, UNC5C, CTTN, UBE2K, RNF185, IRS1, PIK3R2, YES1, SLA, SF3A2, TRIM8, PXN, TTI2, FCGR1A, KIF1A, DBNL, IL7R, SH3KBP1, COPB1, DHX15, TP53, PDGFRB, KPNB1, ENAH, EZR,
FHL1, ZNF512B, PSMD1, UBASH3A, PSMA3, IPO9, ZNF384, MCRS1, MTOR, MID1, SH3GL3, FKBP8, XPO1, FRS2, LIMD1, CDKN2A, ABL1, FGD6, USP20, EIF1AX, UBXN7, RUNX1, CFL1, NOTCH3, WTIP,
PPID, EPB41, TRIP6, SOS1, PSMC5, COP1, MYBPC3, SP1, CALU, DGKZ, PDLIM4, JAK1, OSTF1, FLNA, STAT6, TRIM63, SORBS1, TRRAP, MALT1, PSMA6, FLNC, ITSN2, PSMC1, IKZF4, SOCS1,
POT1, USP33, NFKBIE, CSK, NOTCH1, SMG1, NSD3, TRIM27, COTL1, ZNF408, TNK2, RPS28, ZNF331, YY1, PTPN13, ARHGEF7, YBX3, FHL2, LIG4, SYNGAP1, CBL, LASP1, UTRN, FYB1, DAXX,
GZF1, BTK, PTPRB, RNF7, SH3BP2, S100A10, TRIM24, SMAD1, ZBTB16, RUVBL2, TTC27, CAND1, YBX1, SQSTM1, NCK2, FER, FLG, IGSF8, NPM3, MET, AFAP1L1, CTNND1, NKD2, RASGRP1, SMAD2,
EPHA8, FKBP5, SHANK2, EPOR, ARRB1, SARS1, FNBP1, AKT1, AXL, ANKRD40, SNX18, PSMD2, ZNF638, DSTN, PRMT2, ANKZF1, ITSN1, SORBS3, VAV2, PTPN14, SMARCA4, FLT3, TTI1, ACTN1, CLTC,
CRK, SGTA, RPA2, EP300, ZHX1, SMAD4, PIN1, CBLL1, ECT2, CBLC, MAP3K1, RFC5, CREBBP, GTF2E1, GRB2, CD2AP, TRPV1, TNS4, STUB1, UBQLN2, APBB1IP, LATS1, MDM4, FKBP4, PTPRO,
FHL3, BRD7, PSMA1, NCK1, BCAR1, BIRC3, ZDHHC17, TPR, VHL, VASP, CSRP3, DGKI, TRIM29, EIF2S1, OSBPL1A, RAD23A, PCGF2
